GO term: limb bud formation
Species: Macaca mulatta
Database: Gene Ontology annotations
Description: The process pertaining to the initial formation of a limb bud from unspecified parts. This process begins with the formation of a local condensation of mesenchyme cells within the prospective limb field, and ends when a limb bud is recognizable.
Identifier: GO:0060174
Synonyms: limb formation; limbbud formation
Parent terms: is a anatomical structure formation involved in morphogenesis; part of limb morphogenesis
Aspect: biological process
Evidence codes: IEA electronic annotation

Genes annotated directly: involved in, IEA (6):
- COL2A1 (collagen type II alpha 1 chain)
- PLXNA2 (plexin A2)
- WNT3 (Wnt family member 3)
- SEMA3C (semaphorin 3C)
- SOX9 (SRY-box transcription factor 9)
- ZNF219 (zinc finger protein 219)
